negative regulation of centriole replication
Drosophila melanogaster, Gene Ontology annotations

Any process that stops, prevents, or reduces the frequency, rate or extent of centriole replication.

Identifier: GO:0046600
Synonyms: down regulation of centriole replication; down-regulation of centriole replication; downregulation of centriole replication
Parent terms: is a negative regulation of centrosome duplication; is a regulation of centriole replication; is a negative regulation of organelle assembly
Regulates: negatively regulates centriole replication
Aspect: biological process
Evidence codes: IEA electronic annotation

Genes annotated directly (1):
- CG17816 (uncharacterized protein): involved in, IEA
